Transcription factor: DLX4 (distal-less homeobox 4)
Species: Homo sapiens
Database: ChEA3 tissue library, all tissues
Content: genes co-expressed with the factor in samples of this tissue

Co-expressed genes (300):
BOP1, MTHFD1L, ABHD17AP1, ATP6V1E2, PREB, KRT3, NCAPH2, BCL7B, ERO1A, PLGRKT, ACY3, AC079776.4, DLX3, SMIM2, TUBGCP3, MAGEA12, RTCB, MTO1, ZNF707, ASIC4, KRT18P26, ZNF768, RP11-692M12.5, FOXA3, KRT12,
OIP5, SPATA7, SLC41A3, GNGT2, KRT18P68, KRT18P3, SLU7, SLC29A2, AC090505.5, GABRA5, GPN2, KRT8P45, CBS, KRT18P38, KRT18, P4HB, SSX5, SYTL4, KRT16P6, RP11-109P14.8, GDF2, LY6K, FICD, KRT18P10, TMED3,
KRT18P23, RP11-379K17.5, RETSAT, KRT18P14, PSMD3, NTF4, OTULINL, CXADRP1, KRT18P1, VGLL1, AZIN2, MAGEA1, PKMP2, SP6, TOMM34, KRT18P35, FAM184A, RPL12P35, KRT17P1, MSX2, SNF8, RP11-39E3.4, RGR, FNDC11, LRRC14,
SNAI2, GALNT14, TRAP1, SLC25A10, KRT18P11, NME2, GPT, FEN1P1, SLBP, JADE2, HMGN2P6, HOXC10, MRPL12, PPARG, CCDC22, OR51Q1, SOX15, MYBL2, UCN2, IPO4, ATG13, GALE, PLD2, RP11-277B15.1, HINT1P1,
KCNS3, NME2P1, HOXC13, AURKAIP1, DNAAF5, RP11-927P21.9, CHCT1, MDH2, HAUS6, CDKN2A, PKMYT1, MRPL37, HNRNPA1P19, RP11-404K5.1, RP11-195F19.29, PSMD8P1, DND1, PRR35, HNRNPA1P18, ZNF3, ZSCAN20, PUS7, ZNF35, FAM181A, PA2G4,
KLRG2, PRMT2IP, DDX56, MLST8, LRRC59, NT5C, CMAHP, RPL8, MRGPRX1, OVOL1, PCDHA5, FBL, RP11-963H1.1, RHOD, NRBF2P4, KCNIP3, C1QBP, PPP5C, CEP72, RP1-179P9.3, PTBP1, TUFM, MRPS34, CDT1, RP11-761B3.1,
PRELID1, TAFAZZIN, RPL12, SLC46A1, TK1, THAP7, CTAGE14P, KRT18P16, UBE2S, AHCYP2, SRM, FANCA, NAA10, SAMD4B, PHB1, AVPI1, BARX1, PRSS22, CCNE1, SNRPB, MCM5, AHCY, CNOT3, MRPL28, ADRM1,
ZNF598, RPS10, NOC2L, TEDC2, KHSRP, SACK1D, CCT5P1, ASB9, AP1M2, TMEM106C, SAPCD2, TRIM28, TRIP13, CAPN12, TEDC1, PLCD3, TOMM40, TOB2P1, IPO7P2, HOXC4, VANGL1, CH507-9B2.2, ECI1, GPRC5A, HIC2,
DMRT1, RP11-142L4.3, TMCO6, RIOX1, GTF3C5, RP11-694O4.1, RP11-423H2.1, RPL12P19, HSPD1P8, RP11-92C4.4, CLPTM1L, DAG1, CYC1, POGLUT2, ABHD17AP3, MAZ, PABPC1L2A, GLO1, TEAD4, RUVBL2, SLC25A1, WDR5, GFRA3, TTPAL, CTD-2290P7.1,
RP11-114H24.4, RP11-9L18.2, AC011933.2, NRBF2P3, CCT4, MT-ND6, SCML2P1, DNMT3L, ZDHHC4, PHB2, SSRP1, PPP1R26P4, NCAPD3, SPR, FAM107A, ISOC2, CXXC1, MTND6P22, MBD3, NLRP2, HNRNPCP7, CCT3, CDCA5, TRIP6, LSM4,
EIF5P1, KLHL17, TMEM187, LARGE2, RAC3, CCT5, YDJC, PTGES, MCM2, TBCE, SMARCD2, SLC7A1, PSMD8, EVC2, CHERP, CHTF18, NRBF2P5, CTU1, RRP1, NOLC1, RBM19, MRPL4, FKBP4, RANBP1, HAUS6P3,
DEPTOR, PPM1G, SUCLG2P2, HOXA1, DTNB, PPIH, CENPA, NSUN2, SMPD4, EIF3B, TPD52L2, COMTD1, NDUFS6, RPS2, EIF5A, AFG1L, BUD23, SELENBP1, RPS2P5, MAP3K3, LMNB2, NELFB, RPL10AP5, EIF4G1, GPS1
